Gene set: H4K20me1_IMR90
Species: Homo sapiens
Database: Harmonizome dataset Roadmap Epigenomics Histone Modification Site Profiles
Set type: histone modification site profile
Association: gene-histone modification site profile associations by modification of histone near gene in cell or tissue
Measurement: histone DNA-binding by ChIP-seq

Genes (220):
ACTG1, ADAMTS13, ADRM1, AMMECR1, ANKRD12, ANKRD36BP1, APBA2, ARHGAP32, ARID4B, ARPC1B, ASMT, ATF4, ATP5PB, BAG4, BET1L, BYSL, C6orf120, CA5B, CBX5, CCDC85B, CCL17, CDC6, CNOT7, CPD, CSPG5,
DCUN1D2, DGCR11, DHFR, DHX32, DIAPH1, DPH7, EBLN2, ECI1, ELP2, ENY2, ETF1, FAS, FBRS, FBXL14, FBXO10, FCRLA, GAS8-AS1, GDAP2, GNL3, GSE1, H2BC21, H2BC5, H2BC8, HMGN2, HNRNPA1,
HOXA6, ID1, IGF2BP2-AS1, INA, INSYN2A, ISYNA1, JMJD1C, JMJD7, JMJD7-PLA2G4B, JUN, KCNJ14, KRTCAP3, KTN1, LINC00597, LINC00852, LOC100506548, LOC100652768, LRRC14, LRRC41, LSM1, MAP3K11, MCIDAS, MED20, MIR1231, MIR1238,
MIR1248, MIR1304, MIR1306, MIR15B, MIR16-2, MIR185, MIR19B1, MIR20A, MIR23A, MIR27A, MIR31, MIR3130-1, MIR3165, MIR329-1, MIR3618, MIR381, MIR4266, MIR4521, MIR4531, MIR4676, MIR4681, MIR4715, MIR4730, MIR4731, MIR4745,
MIR4755, MIR4787, MIR4799, MIR575, MIR656, MIR758, MIR769, MIR92A1, MIR941-1, MIR941-2, MIR941-3, MIR941-4, MRS2P2, MSH3, MTCL2, MUS81, NAP1L1, NIPBL, NIT1, NLRC4, NPAS4, NUDCD1, NUP210L, PBRM1, PFAS,
PFDN2, PIWIL2, PLEKHJ1, POFUT4, POLDIP3, PPP4C, PRDM1, PRO0611, PURA, PWP2, RB1CC1, RECQL4, RNPS1, RNU12, RNU4ATAC, RPS15A, RPS25, RRAGA, SCARNA1, SF3A2, SH2D7, SH3BGRL3, SLC9D1, SLIRP, SMCR8,
SND1-IT1, SNORA17B, SNORA18, SNORA33, SNORA4, SNORA51, SNORA52, SNORA55, SNORA5B, SNORA61, SNORA63, SNORA64, SNORA71A, SNORA74B, SNORA80B, SNORA81, SNORD10, SNORD100, SNORD108, SNORD121A, SNORD15B, SNORD18C, SNORD22, SNORD24, SNORD29,
SNORD30, SNORD31, SNORD32A, SNORD33, SNORD34, SNORD36B, SNORD37, SNORD38B, SNORD47, SNORD56, SNORD57, SNORD73A, SNORD79, SNORD80, SNORD83B, SNORD86, SNORD88A, SNORD88B, SPEF1, STPG4, STX5, TET3, TICAM2, TLCD2, TMEM200A,
TMEM223, TMEM268, TNRC18, TOP3A, TRAPPC4, TRHDE, TUBB4B, TUBGCP5, UBC, VEZF1, VPS37A, WDR27, WDR3, WDR77, YWHAH-AS1, YY1AP1, ZFAS1, ZFP69B, ZNF609, ZNFX1
